TMLHE
Homo sapiens, Harmonizome dataset Pathway Commons Protein-Protein Interactions

trimethyllysine hydroxylase, epsilon. This gene encodes the protein trimethyllysine dioxygenase which is the first enzyme in the carnitine biosynthesis pathway. Carnitine play an essential role in the transport of activated fatty acids across the inner mitochondrial membrane. The encoded protein converts trimethyllysine into hydroxytrimethyllysine. A pseudogene of this gene is found on chromosome X. Alternate splicing results in multiple transcript variants.[provided by RefSeq, May 2010] (NCBI Entrez Gene Database, 55217)

Link: http://www.ncbi.nlm.nih.gov/gene/55217
Set type: interacting protein
Association: protein-protein associations from low-throughput or high-throughput protein-protein interaction data
Measurement: association by data aggregation

Genes (379):
MRPS22, NDUFS1, NDUFAF3, TFB1M, NDUFS3, MRPL55, HSD17B10, MRPL49, CDC37, DNM2, AARS2, GLDC, RBL2, SUMO1, MRM3, HDAC6, LIN37, MRPL21, PRDX5, HLA-H, MRPL10, LONP1, SLIRP, ANXA1, VIM,
GLG1, VDAC1, NDUFA9, SUCLA2, SARS2, MRPS27, HDHD5, ECH1, MED27, MED6, SRSF3, PRPF19, DDX20, MRRF, TEFM, SLC25A3, MMUT, MRPL51, TFDP1, MED23, NDUFV1, MCAT, PYCR2, MED4, TIMM21,
MRPL12, MRPL3, ZBTB9, AASS, CEP78, NPM1, LLGL1, IMMT, RBBP4, KARS1, MRPS18B, NBR1, MRM1, POLDIP2, MED19, POLR2I, HAUS7, NEFM, NME4, ISCA1, EPDR1, RAD54L2, GADD45GIP1, KPNA2, DBT,
LETM1, MRPS26, ASPH, CDK8, PTCD3, DCD, ERLIN2, CHCHD1, ABHD10, MRPL37, ALDH1B1, FLAD1, NIPSNAP1, PRKCI, NEDD8, PTCD1, MRPL9, POLR2C, MED18, SLC25A5, POLR2E, TFDP2, MED31, MRPS6, ETFA,
POLR2D, MRPL39, MED13, RCC1L, ATP5MG, MRPL41, GTPBP10, TRMT10C, MICU2, TRUB2, POLR2G, TFAM, DHX30, MRPS17, EXOC4, MED30, RECQL5, UBB, MRPL16, LIN52, POLRMT, OAT, UQCRFS1, KEAP1, ALDH1L2,
ALDH2, TARS2, ATP5F1C, ATP5PD, MMAB, DDX31, ATP5F1A, ECI1, MRPL24, MCU, E2F5, MED26, MED10, MRPS10, MICU1, NDUFS2, MRPL28, U2SURP, ACAD9, MRPL11, MED28, MRPS15, MRPL27, MRPL32, ACADVL,
OSBPL8, FARS2, DLD, MRPS34, RBM39, DNAJA1, SFXN1, MED16, NDUFS8, STOML2, GSTM3, MRPS11, MRPL19, DNAJA3, MRPS5, MED14, MED21, ERAL1, ATP5PB, ELL2, DIMT1, STK4, NOA1, DDX28, MRPL50,
CCT3, C1QBP, TTN, AIFM1, UQCRC2, ENPP1, PDK3, UQCRC1, MED9, SNRPD1, SLC25A13, HSPD1, KRT73, METTL17, HSPA1L, PARS2, MYBBP1A, MED25, MED7, MTIF2, VDAC3, SDHA, ATAD3A, ISCU, MARK2,
NUMA1, MRPS2, SHMT2, CCAR1, ALDH18A1, BAG2, THNSL1, ME2, CDC45, NONO, MED15, MTRES1, MRPS31, MRPL54, DNALI1, CPT2, YME1L1, HSPA9, MOV10, HADHA, MRPL43, TARDBP, TMPO, SUPV3L1, MRPL13,
MED22, MRPS16, INA, RARS2, CCNC, SLC25A10, MRPS25, MALSU1, GCN1, HARS2, AFG3L2, SSBP1, NIPSNAP2, IGF2BP2, PLEC, MED12, TUFM, EEF1A1, AP2M1, PNPT1, MSH6, MRPL47, TRMT112, POLR2B, SLC25A6,
HNRNPM, ACOT9, EIF4A1, MTG1, NSUN4, TCEAL2, SLC25A12, CLPB, LUC7L3, MRPL4, SAV1, HADHB, MRPL58, ABCB7, CTNND1, MRPS21, MRPS18A, NGRN, MRPS7, PRDX4, MRPS23, UBC, AFF4, PGAM5, LIN54,
DIP2B, SLC25A11, GTF3C1, OXA1L, SLC25A1, MRPL22, KRT4, MRPS24, AGK, MED1, MRPL46, ATP5F1B, SQSTM1, E2F4, HK1, DAP3, EMILIN3, CCT4, DICER1, GPC4, MRPL44, MRPS35, MED13L, MRPL14, CHEK1,
CLPX, HSPA1B, LAGE3, CRNN, MRPL1, POLR2A, TWNK, HNRNPDL, PMPCA, MRPS9, MRPS14, MRPL38, YARS2, VARS2, TMX1, MRPL48, CDK19, MCCC2, MED8, SLC25A18, SLC25A4, MED24, DDX52, MRPL17, NDUFA13,
PHB2, MED11, GTF3C3, MRPL20, POLR2H, SMN2, MED29, TOP1, KANSL3, PUS1, POLR2F, COQ8A, POLR2L, EPPK1, PUSL1, TRMT61B, COX11, LIN9, GRSF1, BLOC1S5, HACD3, FASTKD2, MRPL40, RPUSD3, POLR2K,
GRPEL1, MTPAP, MRPL18, PCCB, STK3, GLUD1, CMSS1, MRPS30, NDUFA5, NOP58, MRPL2, MRPL15, DDX3X, TMEM160, GPN3, FASTKD1, MED17, LRPPRC, PRORP, POLR2J, PHB1, RBFA, PTBP1, MED20, MRPS28,
PMPCB, ATAD3B, RPUSD4, COX4I1
